FOXM1 (forkhead box M1) (part 1 of 6)
Homo sapiens, GTRD 20.06

Method: at least one ChIP-seq meta-cluster of the factor in the promoter, -1000 to +100 bp from the transcription start site

Bound genes (18814):
GYPA CSRNP2 RPS6KL1 ENSG00000231856 ATP6V1F LINC00563 AP005432.1 MTMR6 RNF2 SCGB3A2 TTC31 ENSG00000268061 ZSCAN22 RNU6ATAC22P RANBP10 TEPSIN NOL4 KRT7-AS CILP HEXD AOX2P DOCK10 ENSG00000214999 ENSG00000245958 ADAM15
SYTL2 TRAPPC10 H2BC10 TCP1 ENSG00000235790 ARL14EP SERTAD3-AS1 MARCHF10 SETDB2 EIF4G3 HNRNPUL2 FOXN3 KIRREL2 LEF1 ENSG00000266904 RNF157-AS1 RPGRIP1 ARL8B LRRCC1 AP003123.1 CHRAC1 LINC01797 AC005736.2 MIR30A MADD
DENND1B LINC02875 AC025048.1 EIF1AX COPE NUDT22 PRDM8 ENSG00000236790 CCDC18 TNS1 ZNF84 PTPN23 YME1L1 SLC61A1 ABHD14A KIAA1586 LINC01260 GTF2IP9 P4HB ETFBKMT PKP4-AS1 ENSG00000228393 BRCA2 LRRC37B LARP1
ENSG00000187172 FGF14 SCAMP3 ENSG00000164053 MRPL24 RPP38 GH1 KHK USP20 PSD2-AS1 SLC35F6 AL031666.3 MRPS17 GLRA1 ASB13 AP000892.1 RNU6-406P SH2D6 RNPC3 RNU6ATAC19P ENSG00000235237 ZNF708 PPM1D CHCT1 ENSG00000262810
RAP2C-AS1 TRAPPC11 MAD2L1BP CYB5D1 DDHD2 ENSG00000273340 ENSG00000257839 STRN RNU1-19P AC021188.1 FAM204A ENSG00000128692 DHRS3 LOC124904411 GTF2A2 ECM1 LYST YWHAE TMED4 PCSK5 DMAP1 MAP2K5 KPNA1 ENSG00000240875 MAGED2
GRK4 POLD2 RBM43 ZC3H7B ENSG00000230530 AC144450.1 MMD TMEM126B DNAJB4 STAM2 MIR6811 CYRIB MTMR10 SMTN C10orf90 CALHM2 GPR17 SAMM50 CABLES2 ENSG00000279744 SNX31 ITPKC ENSG00000255508 FBXL16 GRWD1
ABHD8 TMEM144 AL449423.1 ZNF622 CGRRF1 SPEF2 NAA35 C11orf71 SLC27A3 HEY2-AS1 TMBIM4 RPL17 RAB30 GDAP2 ENSG00000213297 AC243654.3 ZDHHC2 AL035045.1 PPP1CB RNASEH1 PRH1-PRR4 STARD3NL DERL1 ENSG00000259066 CT75
POLR2C SH3YL1 PRELID2 ATXN10 AGFG2 PATJ HEPH ABCC4 MTR ADAMTS6 ZNF433-AS1 LOC646870 AP000786.1 LOC105370047 VMA21 STRADB MREG ATF5 TMPOP2 ANXA2R-AS1 LINC01465 SH3RF1 LINC01503 ITPRIPL1 LRCH4
MRRF DUSP28 HMOX2 SEC61G IFIT1 PFKFB3 TSPAN10 CALU ZNF839 SMPD4BP LURAP1L MIEF2 TP53I13 CCDC43 LINC00879 MCOLN3 SLC38A10 H3P41 PJA1 C5AR1 ENSG00000235888 FOXP1 ZBED6 ENSG00000280440 APH1A
ENSG00000266844 EFHC2 TRAV5 ENSG00000280397 ENSG00000254067 WDR75 PANX2 DLL1 CLMN SCG2 SLC39A7 H2AC25 USP16 GANAB ZNF496 TMEM175 ARHGAP19-SLIT1 AP3S2 NUP210P1 HDAC7 AL035541.1 PRRT1 ACBD5 LINC02608 HSPA6
PGS1 SEPTIN2 SUCLG2 ENSG00000177418 LOC124903667 ECD KCNJ11 BICDL1 SERPINF1 INIP COL4A5 GINS1 ZNF337-AS1 AL160291.1 LINC00972 MAN2A2 HCN3 EDRF1-DT SLC68A1 VPS72 NEU3 ENSG00000217825 RN7SK PDE4A ZNF77
ARFGAP1 GATB LIN28B TTYH2 USPL1 CC2D2B PPP4R2 STX17 NOC2L PRDM11 CYP4V2 ST3GAL6 KIF23-AS1 TGM1 ENSG00000282024 HOXC6 ENSG00000259786 AC012366.1 CORO6 CCDC13 SPACA6 INKA1 DHX32 ATAD3B TESC
AL592146.1 TMEM108 RCAN1 ENSG00000151067 PYGB PKP4 PRMT9 CUEDC2 DDI2 MCC KDM1A C5AR2 CSTB TMEM14A PDCD2L PARP11 TTC21B IKBKG SMYD4 TIMM8B AC010487.3 ZBTB14 AL021578.1 RAPGEF2 BPI
ACP5 DNAJB13 ARID2 PMPCA ZNF681 GPSM3 SIPA1 PDE9A ENSG00000159216 ENSG00000234169 SNRNP35 ADAMTS17 AP001372.1 CDC7 IGHV7-81 RHBDF1 ALPP ENSG00000253266 ENSG00000267188 RNU6-752P NAP1L1 ZNF678 CHST14 MEMO1P4 ENSG00000119812
ENSG00000258924 HTR3A WARS2-AS1 TMEM186 PPP1R10 EXOG NOTCH2P1 ENAH CUL7 MTCH2P3 PEBP4 VSNL1 ZNF182 ENSG00000280852 ITM2C XRN1 MIR567 OST4 ARL4D TUFT1 PLEKHF2 SLC45A3 ENSG00000241535 ENSG00000273129 USP31
LOC107984970 PPP1R12C RN7SKP92 CPNE1 ENSG00000260927 ENSG00000225138 TMEM97 H2AZ2-DT SNORD43 BMS1P4-AGAP5 AC051619.8 ZNF701 RBCK1 OCLN ST6GALNAC6 LINC02280 ADIRF SCAF4 AC010205.1 AC022098.4 TRAV8-2 PMS2 AC087620.1 PSMB8 TMOD2
NAV3 MZT1 MRPL42 POF1B FERRY3 TATDN2 MIR3613 CLK3 TRAV13-2 PRC1 BCLAF1 TRIM39 COG8 ENSG00000267395 CLCN3 PHF20 MAPK1IP1L AC027801.1 JMJD6 AC127024.2 RPL34-DT SYNPO2L-AS1 GADD45G DUSP4 MRPS12
LRRTM2 SQLE-DT AL359752.1 ZNF202 ZC3H11A LINC02324 ENSG00000242154 AGBL5 PSKH1 CCDC102B ARRB2 VRK2 SREK1IP1 MOSMO HSPA1A ENSG00000258658 DUSP14 CETP LOC124900409 ENSG00000223768 FRYL EMSY HSP90AB1 MIR378A UBE4B
STX1B TRAV17 AC133550.3 COPS6 ARHGAP28 PHOSPHO1 ENSG00000258271 C4orf46 FAM133GP RPL17P18 SOD1 BORCS5 COQ8A ADARB2 TIMM10B NDP-AS1 DLX6 ENSG00000228007 BCL6B HDIP1 CELSR2 ENSG00000278077 MAPK3 RNA5SP432 DHH-AS1
ENSG00000255145 C1D AL356441.1 CCDC85A AC118754.2 EXOC6B CCNG2 SERPINE1 USP46 ENSG00000258568 AL359182.1 LY6K TMEM82 ENSG00000268266 INPP5K POLR2G RPL21P36 LCMT2 LOC124906209 IFITM1 RBX1 ACSM1 CDH3 LRWD1 MIR3190
ENSG00000278863 HSPA14 BDP1 GOLT1A GANC XPA DNAL4 WWTR1-AS1 CANT1 LSM14B DNAI7 U2SURP ATP10D YLPM1 AC137590.2 FYTTD1 DAXX LINC01910 ENSG00000257379 SNORD13P3 UBASH3A ATXN7L3 AC121764.1 LIN7B TRMT13
PRDX4 ENSG00000247317 ELMOD2 ENSG00000231150 ENSG00000272556 ZNF555 CTHRC1 ROR1 LPXN VWA2 CRHR1 ZNF232 ASPG PKP1 ZNF473-AS1 SLC25A40 ENSG00000270980 RRP7BP ENO1 ENSG00000279587 ENSG00000214106 ICAM5 ENSG00000238266 SNORD46 ENSG00000226822
KRIT1 CHD9 ITGA1 DISP3 LAMA2 RXRB PLK4 ENSG00000259621 MRPL36 EMILIN2 ENSG00000257848 KATNAL2 ENSG00000278388 GFM2 ZNF621 NRP2 ANO6 GRAMD2A ENSG00000267022 FGFBP2 RPL26P8 ENSG00000227702 LAD1 MIR194-2HG UGT1A6
ENSG00000281348 FEM1A RBSN UBN1 GPBP1L1 RN7SL531P STK17B ENSG00000259522 PET100 AMDHD1 EXTL1 MALT1 XPNPEP3 AL390816.1 EPB41L2 C9orf163 AL645608.8 ZFP3-DT RGL1 ZNF521 RBFOX2 ZNF185 IFTAP PIK3C2G CAMSAP2
GPN2 SYCP2L JTB-DT MYADM TCEA2 LSM7 VPS4B PTGER4 RFFL ORC4 SIAH1 RNF225 GLE1 ENSG00000122043 ZNF2 UBE2F-SCLY TNFSF10 LTF SF3B5 GDF5 SPATA20 ZSCAN20 LOC107984643 NKX3-2 ENSG00000224086
MSRB3 ZSCAN18 SECTM1 MIR320A MLLT1 FIZ1 MECR OXSR1 Z82214.1 NPY1R TLE1 ZSWIM7 INSIG1-DT LINC02547 PRMT3 ENSG00000269026 KCNK9 ARHGEF2 TRUB1 USP24 C10orf88 MBD3 HIRIP3 ENSG00000268889 IRAK4
ZNF212 AC040914.1 SPTBN4 OSGIN2 ENSG00000271361 NFATC4 LIF-AS2 PPP2R3A FXYD5 ENSG00000283549 CARS2 ENSG00000253959 ENSG00000237436 APBB1IP DUS1L TGM2 SLN ENSG00000279048 LOC124906380 ENSG00000283590 RPS3AP18 KCTD20 DMKN BRWD3 FTSJ3
MIR4795 ENSG00000283156 RTN4IP1 COL18A1 SLC4A3 H2AC12 EFNB1 NDUFA3 FAM216A ENSG00000276304 LOC105374235 SAV1 HINT1 TBC1D8 ACOXL PTP4A1 ZBTB46 IRF8 TMCC1-DT MED22 TICRR CCDC42 KCTD14 MIER1 SOX13
GEMIN7 SUMO1 NIPA2 SEPTIN6 MCCC1 ENSG00000264289 RNU6-728P MTND1P15 SCN3A REPS1 AC132872.1 STARD9 RCN2 ESRP2 THOC2 SNORD45C CYP51A1-AS1 DARS1 TCAF1 LOC124904695 DLEU2 AC005837.4 FLG-AS1 ENSG00000251298 BBS7-DT
PCYOX1 SLIT3 ENSG00000246560 TPD52 CDHR2 AL133372.2 PSMD5 KCTD9 ZKSCAN2-DT CHD1L AC005519.1 ENSG00000273299 MTIF3 DPY19L1 LINC01300 UHRF2 DHX58 SRD5A1 AC074050.2 ENSG00000255054 NAALADL2 ENSG00000279362 COQ2 RFT1 CELF1
DGKA ELOC SEZ6L2 PFAS GSDMB ANGEL2 AL139807.1 CD248 ENSG00000248092 RBBP5 CXXC1 KMT2A AC096920.1 CCDC181 ZFAND2A N4BP2L1 LINC01426 MMADHC PUM1 ZFP62 GLYR1 ENSG00000228322 TCOF1 H4C16 ENSG00000246898
TINAGL1 RAD50 LINC01484 AGPAT5 PRRG4 LRP3 FSIP2 ACTR3C PLSCR2 CLOCK SMARCAD1 TTC21A SNAP91 CCNA2 CCDC69 DUSP5 ENSG00000263063 MIR635 AUNIP DYRK1A CBX4 HMGCS2 ENSG00000249283 CCT6A ENSG00000258623
GATAD1 FAM89B TTC32 ENSG00000260404 AC027279.2 OLMALINC MARCHF5 TP53INP2 ENSG00000280311 ENSG00000250634 AC092944.1 TRAF4 SGO1 ETS1-AS1 MEX3B AFF4 NFIL3 RN7SKP175 HSPBP1 PIP5K1A MYO1E CIAPIN1 TJP2 STAT4-AS1 LAMP2
ENSG00000282682 DRAM2 LINC01555 FAR2-AS1 PI4KB POLR1A ERVK3-1 CHAF1A GGA2 CUL4A RASGRF1 AL136376.1 JRK APIP MYPN AL118558.3 ENSG00000233098 PABPC4L ENSG00000233203 NDUFB2 PIAS2 MBNL1-AS1 PRDM10-DT KDM4A MIR548AM
DZIP1 SPIN1 ANXA2 AL591845.1 SNAP23 ZBTB41 CDK8 MMP8 ENSG00000258179 ENSG00000228065 MIR490 ENSG00000250602 LINC00536 CADPS2 C10orf143 TSNAX CEPT1 EGFLAM AC006058.3 ZNF780A TMED2 INPP5D POLM BRF1 SLC75A1
MFN1 MAFTRR DYNLRB1 LOC102724087 AC008250.2 GON4L AP001269.4 TG ENSG00000229421 ENSG00000254333 RNVU1-4 ESAM RPL35 DCP2 CTH CSTPP1 ENSG00000279212 SYT1 FAM86B1 TBC1D15 BATF CAPZA2 AC020891.1 TM7SF3 SYNGAP1
ENDOG TRGV7 ARHGAP32 FTCDNL1 AK6 SH3GLB2 GLP2R HLA-DRB5 WNT9A ENSG00000213216 FOS AL137779.1 DCAF13 KCTD2 ZNF101 LONRF1 ZRANB2 CSF1 DDN ARHGEF1 LINC03050 MED13 ENSG00000239911 MAFK MRPL11
PDXK ANKRD34A ZCWPW1 ENSG00000273942 TIGD2 GACAT2 TJAP1 EPG5 LOC101930028 NAT9 ENSG00000262097 AHSA1 C6orf141 RHOJ GAREM1 DNAH17 RPS6KA2 RTCA MS4A7 KDSR B4GALT6 NOP35P1 LOC100419762 NT5C3A KIFC3
FNIP2 IFITM3 ENSG00000279363 MRPS14 DAGLA PTPRN SF3B1 UMPS FOXJ2 LOC100128548 RBM4B ENSG00000260455 RRN3P1 PXN COQ4 ZNF252P-AS1 XPO6 ENSG00000273654 SLC37A1 TM2D3 FNTB ENSG00000232065 RNF44 ENSG00000256966 ADD3-AS1
LINC00869 CDC42 FAM234A RIN2 TRGJP DHTKD1 GTF2H4 LINC03102 ZFP1 ENSG00000280987 ZNF675 CALHM5 AL132801.1 ADRM1 RHOBTB1 AL592166.1 MRPL1 MICA ENSG00000225806 ENSG00000248740 ENSG00000244036 COPB2-DT VAPB ZNF606 GSTM3
AP001619.1 BMERB1 ENSG00000236617 GSK3B-DT SUCLG2-DT AC084116.1 ANGPT1 CACNB1 RNU1-38P DUSP11 C2orf92 PCID2 ENSG00000277320 ZXDC YIPF3 SH3BP4 PLEKHA8P1 AC106745.1 DNAJA2 AUTS2 LTBP4 AC092171.4 PBX1-AS1 XYLB TMEM134
CPSF6 MPV17 ENSG00000179082 ENSG00000224307 AC084018.1 AC010883.1 ZNF548 CTNNA1 ADIPOR1 CCDC61 NCOA3 LOC105370024 MRPS27 TIGIT GRM2 CASD1 SMIM7 CASTOR1 ENSG00000277469 HOXB7 UQCC4 PDZD8 LINC01762 CFAP161 RNF14
AC007610.2 AURKAIP1 FLJ30679 PCDHGA2 DDX59-AS1 PRELID3B APOH CATSPERB MIR7157 H4C8 LIN37 Z93930.2 TSACC SLC26A2 TMPO MCAT AL135905.1 AP5Z1 ENSG00000240868 ENSG00000267261 PLTP ENSG00000259347 RIOX1 PLEKHH1 NDUFV3
AP003068.1 ISL1-DT AC024651.2 SOX2-OT ESPN RAPH1 OAS1 MAN1B1-DT ENSG00000258285 FIGLA ZKSCAN5 CDIPTOSP AP000936.1 DSCR9 AC005632.3 NCF2 PROCR PLGRKT ENSG00000279901 A1BG LHFPL2 TPR ENSG00000270504 MGA SUPT16H
RFESD GP6 ENSG00000253653 ZNF358 UTS2B RN7SL525P PIR ELP5 ENSG00000231762 LINC03095 NDFIP2-AS1 CFLAR-AS1 CSDE1 ENSG00000253512 AKIRIN1 STK38L PGM2 PRKCD ZSWIM6 LTBP1 TRIR ENSG00000258728 ENSG00000229498 PLXNB3 MIR4766
SYVN1 ARHGAP31 SLC39A14 ENSG00000148362 DNMT3B PLEKHH3 U47924.1 FGFR1 RRP12 UTRN CFAP418 CPSF4L FBXO41 ZNF860 ACVR2B GALNT10 YWHAH DIP2A ENSG00000248528 TOPBP1 ABHD14B SUGT1P3 HTR1E LY6G5C FAM185A
ZBTB34 EIF5 AC091564.2 LINC02710 NSUN7 SNHG3 ZNF682 AASDHPPT RBMX RAG1 RN7SL211P MIR3912 RABGAP1L SAC3D1 AC093523.1 ENSG00000255725 PASK ECE2 AL161937.1 GTF3C5 AC023509.3 HACL2 AC021192.1 NQO2-AS1 ENSG00000220540
MMP1 FBXW7 LINC02579 ERRFI1 PEA15 LINC02833 C6orf62 C1orf122 ENSG00000241815 AC010201.1 ARPC5L GLB1 FMR1-AS1 ENSG00000274664 TMEM237 GALNS MPRIP GNG12 ENSG00000278998 LINC00886 ENSG00000224063 QSOX1 ANKRD27 PCM1 AL357127.1
AL158055.1 AC084018.2 ENSG00000273004 GBF1 VSIG10 ENSG00000283064 ENSG00000256407 PLD1 UBE2QL1 FANK1-AS1 PKP3 SCARNA17 AZGP1P2 NRG2 GTF3C1 CALCOCO1 PGAP3 HOMER1 ENSG00000258790 TMEM160 PATL1-DT ABITRAM PRPSAP1 ERF TNFAIP3
ZNF282 ITPRIP CEP162 CDK5 AC025175.1 FDXR CCT6P1 TLE5 BROX ENSG00000248101 AL365273.1 AC138207.4 RNASE6 C18orf54 IFI16 GSTM4 HOXA9 SF3B6 ENSG00000258957 MIR4690 SAMD15 LINC02549 PDS5A MIR7-3HG ZBED5-AS1
SORBS3 GCAWKR ENSG00000269741 BRD4 RN7SKP115 MCOLN1 MIR4276 COX7B2 ENSG00000279590 MCM3AP POLR2H MIR3939 ENSG00000215790 ENSG00000111671 ENSG00000265818 AKIP1 EXT1 ENSG00000274322 B3GALNT1 GRK6 LINC01053 HAUS6 ALOXE3 STMP1 RHOB
SLC40A1 ADNP-AS1 CYTIP NQO1-AS1 SENP5 ENSG00000226580 STAT6 RAB3IP GZMOP ENSG00000227203 ENSG00000269533 RASGRP1 MRPS21 MRPL41 CLNS1A COL14A1 MARCHF3 CAPN12 SLC7A8 OOSP2 ENSG00000259251 GSE1 INVS TTLL12 CCAT2
XPO7 EIF2B3 CHRM3 TAPT1-AS1 ASB2 AC131211.1 NR6A1 HEATR5A AC090912.1 ENSG00000258655 BTBD10 WDFY2 CA5BP1 MSH3 TSLIG3B MAEA ENSG00000279140 RBM15-AS1 PHYH ZNF596 PURG ENSG00000240180 ENSG00000237864 PEX5L ATP6AP2
SLC35B1 WSCD1 APOLD1 MDGA1 ENSG00000265118 VPS45 SMURF1 APOL2 KLF13 RN7SL50P INPP1 ZNF511 ENSG00000225506 SERGEF MRPL13 SETDB1 C8orf58 ELN SEMA6A TADA1 TREX2 PHKA1 ENSG00000262099 LINC02268 ENSG00000242244
CCDC3 MBTPS2 CAD LONP2 TMEM218 TIMM21 F11R AC005342.2 CDK7 ESCO2 NEURL4 TMSB4X TMEM139 PDS5B ANO8 ACP3 ENSG00000216523 FRMD5 ENSG00000280453 CCDC174 ENSG00000258704 PHC1 GLRX3 ZNF148 SELENOK
CT45A10 STAG3L5P TAF1 PHC2 SCARB2 PPP1R9A AL390760.1 ASB6 NRAD1 PRPF3 WAPL-DT MEIS1 ISG20L2 ZNF764 CYP19A1 SAXO4 TMEM107 OTULINL RNU6-1216P SYT9-AS1 RPL12 PRANCR AP001363.2 GABPB2 ATP6V1B1-AS1
NONO ENSG00000248903 ENSG00000255139 LOC124904631 NR4A2 PPP1R26 CDC20 IQSEC3P3 RRAS STK26 ARHGAP1 SETX TJP1 CLCF1 ENSG00000266913 ACOX1 GMPR2 CDON ENSG00000276576 C6orf136 MIR3180-5 LINC02848 GFI1B TPCN1 MIR3666
TIMM10 CKAP2 YTHDF2 STARD7 GMPS BMS1P1 PNRC1-DT ZNF816 ZNF490 HEXA LPCAT1 CDC42BPG TMEM41A LOC100132524 TPPP3 ACO2 MIB2 CRACD TRIM4 NHLRC3 TANGO6 RNF216P1 WDR3 NOXA1 APBA1
XRCC2 IFI27L1 CYB5R4 POC1A ENSG00000267191 ADPRM ENSG00000262651 PRCP DUSP16 MBOAT7 KHDRBS3 UNC5CL DPY19L2 PANK3 Z97653.1 FRG1HP NPL LGI4 ABRAXAS1P1 SULT1B1 SOS2 AL513314.1 ENSG00000266527 PPIB DDIT3
CD96 CLTC AC114956.1 TRIM16 ENSG00000224301 SUSD6 CBY1 ENSG00000269307 AC126773.6 ENSG00000261226 OTUD1 INTS3 PECR UBA5 TTF2 AC068418.1 STAMBPL1 PHB1P14 ZNF260 ENSG00000262481 EPN2-AS1 SUPT3H RNU6-1039P AP2A1 DARS2
TACC2 ENSG00000258244 MYD88 ENSG00000229766 MIR210 MED9 ENSG00000260479 TRAF3IP2-AS1 HBS1L KRTAP2-3 HLA-DMB FRMD4A AL133551.1 DCBLD2 UBE2D3 HHAT MAPRE3 MIR6781 DPY19L2P1 FGF12-AS1 AC011753.2 ATPSCKMT WASF2 RNY4P10 TM4SF1
CEMIP JARID2 ENSG00000277188 AC144836.1 GPR108 ASAP1 BAHD1 ENSG00000275646 SCGN GAR1 WDR91 TOR1A RPS4X SNORD12 ZBED8 CDIPT AL161756.1 PITRM1 EEF1AKMT1 STRIP1 ENSG00000259685 RAD23A PRM3 MITF ENSG00000237054
ENSG00000257767 PHF11 MLH1 MRPS28 ENSG00000224614 EMC4 ENSG00000263370 AC007686.3 MTHFD2L RNU2-52P NAT16 CCDC134 STOX1 CCZ1B MTHFD1L AC010761.5 ESYT3 SHISA4 PYROXD2 SDHAF3 PITX2 KANK2 AASDH ZNF606-AS1 APBB1
SH3KBP1 NSD2 OXCT1 ENSG00000231196 LOC124904795 ZNG1E DAND5 AP000879.1 ENSG00000213172 ZBTB5 DPEP1 CHD8 ENSG00000260233 ETV1 LINC02213 GBA1 HMGN3 DRC12 ENSG00000283208 ENSG00000279407 ZNF169 NUCKS1 FIRRM SBDSP1 RNU4-44P
AP005131.2 ANKRD37 COX18 PPP1CA ZNF449 ENSG00000234567 ENSG00000261761 RN7SL372P NGFR ENSG00000181222 NKG7 GTSE1 RHOC ARMCX4 RNA5SP60 BLM SMIM36 NUP35 NSUN5 CDKN2AIP AC007881.3 PSMB5 KBTBD6-DT PDCD6IPP2 RABGGTA
SEC24A BTBD16 RUVBL1 FAT3 TDG ENSG00000271980 TMED7 BIK SNAPC1 SLC71A2 MCPH1 WNT10B KIF11 MCCC2 RNU6-513P GPR35 AC010223.1 SUCLG1 TCP11 RPL32P30 ENSG00000276087 ACSS3 PAMR1 PRDX5 ENSG00000260488
PCBP1-AS1 ANKRD26 IFT52 PRKAR2B AL513320.1 CD58 BRAP ENSG00000250562 CCSER1 EVPLL RNU7-65P PRPF6 FBXO46 ODAD3 GORAB MYB DNAJC3 SMC5 ENSG00000232504 NDUFS8 ATP6V0C PDIA5 AC073263.2 ZNF433 XG
WDR45 HOXA-AS3 GRID2 EFCAB7 GARNL3 ENSG00000278708 RTL8A NIT2 DNAJB12 NAB2 NID1 CDYL2 CIT TFRC RUSF1 NEDD8 CCT5 GMEB2 SMG7-AS1 GPHRA ZNF438 MRPS30 STUB1 ZCCHC10 TRBV14
GUSBP2 VESTAR ENSG00000283023 ENSG00000176700 PLEKHA6 ENSG00000254892 NFAT5 NRAS SCRIB MRPL16 FAM66C DCAF8-DT AF111167.1 ACBD4 ENSG00000280367 ACSS2 SEC61G-DT PRMT2IP TIPE1 PQBP1 HRK SLC25A39 FJX1 TOB1-AS1 MIR3936HG
LOC105369728 PPP2CA KIZ EPHX1 RMDN1 TEC TMEM50B ABCF2 DHCR7-DT DHRS1 LINC01569 AC022364.1 FLNB SMARCD1 KPNA7 PPM1G TSLP PON3 TIMM50 FNTA SEPTIN12 AC079790.1 TIRAP RN7SL738P GIT1
MAP2K3 DMGDH GDPD1 ENSG00000235415 CRYZ HLA-B MSANTD3 ARHGEF38 AC087239.1 EIF4G1 HCG27 MAGI1 AL022313.2 AC078962.3 INHA ENSG00000231362 ENSG00000236514 BAALC GRIK1-AS3 DBF4B COPS9 DCP1A EMX1 TEKT1 KLRG1
TSPAN33 CPXM1 NUDT13 AC010163.1 CLK1 LYPD5 RIPK4 C1RL GATAD2A PTPN11 AC137630.4 MAP4K2 RWDD3-DT SCN5A ORC5 CYB561 CSNK2A1 RPS17 RORA ENSG00000261882 ENSG00000262420 HSPH1 ENSG00000283299 LOC101929609 OSM
ENSG00000227482 RMND1 ATG13 EFR3B SMARCA4 ENSG00000267764 AC243965.2 TMED9 OGFR ENSG00000231471 ENSG00000275011 LINC00543 PTK6 RN7SL494P UFD1-AS1 HSPA9 RUSC2 NAALAD2 RPL23AP42 TOP3A SNORD59A AL353651.1 ENSG00000263237 MOB4 PDLIM4
ENSG00000282836 ENSG00000261029 NOL7 LOC105371062 KRTAP3-1 MRPS2 RRP36 PIGT NAPEPLD AL356859.1 LINC02223 CAPZB TM7SF2 LINC00685 SCMH1-DT SLC5A6 RPL13 WASF1 OPLAH ENSG00000256826 HES4 TBCB LOC127814295 PAPLN ZNF485
SEC23A LRRC41 ENSG00000258539 ZSCAN29 BCAS3 ENSG00000111780 RN7SL692P BCAP31 RDH13 ENSG00000233547 HIPK2 SMG5 ATG3 RAB8B RWDD2B WDR35 SNRPA1 RASA3 MAPK11 TRNT1 RALA ERMP1 EPCAM FLNB-AS1 C12orf75
CYB5B HEXB LEMD3 REXO4 RNASEH2A DTX4 SDF4 SUZ12 CDKL4 RNU6-992P TM9SF4 LINC02401 ENSG00000250522 SLC2A10 CHST15 ENSG00000243024 APPL1 WLS IRF5P1 LINC02950 RNA5SP260 KTI12 FAM167B SLC8A3 WNT1
ARHGEF4 MINDY2 ENSG00000270753 ENSG00000236519 ING3 LOC388282 STAT4 BBS2 BTG2 NUDT1 FITM2 LINC01820 GSEC ZNF501 USP34 ENSG00000279181 EIF2D H2AC7 ADGRE2 MIR8059 LOC124901582 TMEM53 AC109464.1 AC125494.1 CFAP46
MTND5P11 MRFAP1L2 CUTA XRCC4 UBAP2L PLXNB1 GNG7 ENSG00000278875 SLC9A6 EP300-AS1 ZNF746 MSMO1 MCRS1 AP002478.2 ENSG00000229931 PMVK MCTS2 PLCB4 LXN RASSF5 HMGB1P19 ARNT2 ISY1 PRSS30P ENSG00000283224
RN7SKP114 NINJ1 ENSG00000248161 TMEM70 RNU7-14P TAF7 KCP CPA2 DAPK1 TRIM46 LOC124900193 MIR3124 AC004837.2 POLR3D PLPP6 CYP27B1 TLDC2 LUC7L3 SAMSN1 ENSG00000230021 UTP15 SETD6 WIPF2 GAP43 TTC19
NRARP ATF6 COX7A2L AC106028.5 YAE1-DT ARHGAP11A YWHAQ HILPDA ENSG00000279174 SMAD4 EFNA5 ENSG00000223546 ENSG00000228015 ENSG00000242073 AC058791.1 NVL UBE2B ZNF837 ARL5A SDSL SRRM2-AS1 RDH10 SLC25A28 CEL KLF7
RANBP3-DT FXR1 ENSG00000225720 ZNF25-DT SMARCAD1-DT TMEM267 ZNF143-AS1 NUTM1 GVQW3 TCL1A CBR1 TAFAZZIN TGILR SRSF1 SOX10 S100A14 ZNF497 AL807740.1 ENSG00000261215 RNF150 COPB1 ENSG00000247324 MT-ND1 MBOAT1 PBRM1
ENSG00000248275 AC087752.3 CAST MYBL2 PRDX3 H4C1 ENSG00000271002 ENSG00000255234 VPS13B STXBP5-AS1 NME2 OTUD7B AL117332.1 LINC02864 ACTR5 TMEM63B ENSG00000253196 TRAJ33 EID2 CPB2-AS1 PCDHGA11 AC005828.2 HEY2 SNRPA1-DT ZYG11A
AL603840.1 KLHL17 FARSA MYSM1 AC104187.1 ENSG00000256646 RBPJ REG4 TPTEP1 KLLN CTPS2 SLC22A23 ZNF652-AS1 ASPSCR1 ACKR2 AC116036.2 CPM GNAL SLC35F5 CHST6 NPAS2 ENSG00000230061 ENSG00000233825 AFP SPOCD1
TMEM50A ANP32B ENSG00000258691 GET4 BANCR WRNIP1 TRMO MIEF1 ENSG00000279565 RNASEH1-DT API5 LDLRAP1 DDX55 SNORA54 ZNF142 CDC42EP4 RNU6-993P RNU6ATAC34P ENSG00000253930 GYPE IDUA CBX1 ZNF396 SBNO1 CHP1
SORL1 RNA5SP88 DDX56 FARP2 ENSG00000275372 KRT18P61 DNAAF3 RNU6-151P ENSG00000225762 ASPM ENSG00000235021 ENSG00000250258 AP4B1 ZNF646 ANKS1B SEC14L1 SPRYD4 RAB27B CCT6B PXDC1 ENSG00000248846 BET1 RNF10 FANCA DYM
MANEA CASC11 BPTF SLC25A30 LRIG3 BRINP2 AC025280.1 RPS5P5 FAM178B GRHL2-DT BARD1 HOXA7 COX6CP5 ABHD14A-ACY1 TESK2 STARD6 PCSK6-AS1 ZFP69 AURKB IL15RA ENSG00000278400 RPS11 BFAR OAZ3 PSTPIP2
EXOC4 PDE2A USP47 UTP23 RFX5 ENSG00000223653 ENSG00000255296 AL713866.1 PRPF4 ENSG00000225675 BNIP3 NAGK HPCAL1 BEND3 CLMB MEIG1 RARG ENSG00000254692 TMPRSS13 COQ10B FIG4 CCNYL1 ZNF771 PRPF40A ENSG00000263082
CCDC87 PGAP2 CTU2 SYCP1 ENSG00000258256 RPS20P25 LOC105370792 LOC124902280 RNA5SP268 ZDHHC16 INCENP PTOV1 DPP3 BAG5 RNA5SP276 AC113331.1 DERA ENSG00000230695 RUBCN LOC101927259 DUSP8 NUFIP1 TRBV11-3 BLOC1S4 CEP250
ZNF224 CHPT1 PAK1 CDC42BPB PIK3CD-AS2 ENSG00000233720 C5orf34 FRG1BP EOLA2 AC107074.1 AL359880.1 LRATD1 ENSG00000254367 AC008572.1 BCL6 LINC01251 ZNF799 HOXB9 EIF2AK2 MISFA OR4N5 ZNF641 ENSG00000272741 CTSA ENSG00000239801
AZI2 SEPTIN4-AS1 CDK16 DSEL-AS1 FBXL19 PYGO2 VMP1 AC074286.1 SLC2A3 KCTD13 BTG1 SMC1B ARF1 ADAMTS7P4 TRAV35 ENSG00000267059 AC099508.1 SELENOS NDC80 RNU6-307P ENSG00000272172 DELEC1 STIL PPIF BX539320.1
TMEM9 CIAO3 TMEM129 SEC14L5 ENSG00000279412 AC025262.1 ENSG00000226819 ZBTB42 CISD1 CYP51A1 HMGXB4 FAM194C ATP9B AC126118.1 LOC105372988 TTC24 PHKG1 LINC02532 SERPINB6 TCIRG1 FSBP FAM227A PHACTR1 MARCHF6 ENSG00000236164
MYCL ENSG00000238166 TBC1D9B NQO1-DT TBCC GALNT3 ENSG00000273049 SAMD12 HCG20 LINC01089 NFE2 FMO9P RPL31P29 MKNK1 APLF TMEM140 PAFAH2 AC026691.1 ENSG00000258657 FN3KRP NOTUM HCFC1 TYMP CD274 ZNF35
FLVCR1-DT CHERP ZNF695 PPAN TMEM182 ZNF207 AHSA2P FGF14-AS2 RNF25 FGD5-AS1 LPP AP003064.1 SEPTIN7P1 PCNX4 RNF31 ZNF423 LAMA5-AS1 NAXD-AS1 STUM ENSG00000261553 RNU6-830P LINC01929 TIMM23B CTNNBL1 H2BC3
IGFL4 SLC51B NLGN2 GOLGA7 AL627171.1 BACH2 LINC01348 C8orf34 ELP4 IPCEF1 ZKSCAN4 ENSG00000242262 MARK2P4 NUDT21 SCPPPQ1 TENT2 ENSG00000247844 NYNRIN CLEC2D RNU1-5P IDH1 NUDCD2 ZDHHC17 HOXA11-AS AC004494.1
H2BC8 DSCC1 SNX8 ENSG00000158482 LINC02944 DDX11-AS1 SCOC ENSG00000237166 USP25 RBMX2 ENSG00000226853 SMNP RNU4-41P NCAPG WBP2NL AL356019.1 MIR4279 ZFAT AC138466.1 PIP4K2C LOC124903931 SLC1A3 ENSG00000226419 AC005391.1 FDX1
OCIAD2 APMAP STAM-DT AL583722.2 UBE2S ITGA11 AC084871.1 ENSG00000260657 RAB31 BRK1 ENSG00000233492 SLC8B1 SUCO ZNF181 JPH3 CCDC157 CHAC2 MIR3165 AL513321.2 DPM3 AC005486.1 ENSG00000226659 MCTP1 KLHL25P1 NR1D1
MIR3973 RAP1GAP2-AS1 GTF2E1 CFAP61 ENSG00000249085 ZNF654 TMEM198B FNBP1 SPNS2 MS4A6A ST8SIA4 CCNB1IP1 CBLB RN7SL606P HBA1 IL21R CASC18 CMBL VWA5A ALS2 TTLL9 ZBTB25 PORCN NREP EFNA3
SOAT2 CYLD-AS2 ENSG00000259003 ENSG00000279329 SV2C CD82 GMEB1 ENSG00000273674 SSBP1 MTPN PLCD3 RBM39 C1QTNF9 SACK1A AC011815.1 ATP1A1-AS1 THBS4-AS1 SMIM12 TFDP2 ZNF558 IFT172 AC012564.1 AL121906.1 CCDC38 RNU6-394P
ERVW-1 TRMT61B CFAP20DC GNPDA1 STARD10 RAB13 AC087749.2 LRRC45 ZBTB10 STXBP1 PFKL CDC25A CASK A1BG-AS1 RABAC1 MIR563 ENSG00000258186 TTC7B SEMA3E MCFD2 ENSG00000253633 ASPNAT ENSG00000253217 ZNF362 WDR48
NFIB GTPBP3 RNU6-1160P STAB2 CCDC186 DHRS4-AS1 FOXN2 TTC12-DT PNLIPRP1 B3GALT9 EIF4E2 MMP3 POR RAB35-AS1 ENSG00000230124 ENSG00000279663 ODF2L FKBP14 SNHG5 ENSG00000267001 DLL4 NIPSNAP1 SOX9 ENSG00000230249 SLC35H1
SH3BP2 GRTP1 NIPAL2 CDK5RAP3 FENDRR HGFAC CSMD3 EIF5A2 VLDLR-AS1 ENSG00000277502 MAL2 SLC2A1-DT AP001893.3 ENSG00000275294 SHMT2 MRPL34 DDX49 RNU7-1 ENSG00000145979 SERBP1 CEP290 ANKRD20A5P IFT81 KCNK5 HDHD5-AS1
BCAN-AS2 NPNT PCCA MARVELD1 APH1B TMED7-TICAM2 SLC41A3-AS1 FOXN4 SFT2D3 DCDC1 OAS3 CLN6 AF213884.3 CD151 YBX3 CDKL5 URB2 CHMP6 AC006511.4 SNORA11B ARNT IRF2BPL KIF16B KIF1C TPM2
ENSG00000240050 KRT86 PANK2 RPL27 ENSG00000259562 MIR3181 ENSG00000271380 CDC50A AL031432.3 VIRMA-DT GRIK4 TNNT2 CTNNBIP1 ENSG00000232118 GAN TNFRSF14 ASNSD1 ARID1A DKK2-AS2 FHIP2A GIHCG ACTBL2 UBE2M AC004817.3 SELPLG
RPS2P37 SURF4 Y_RNA DCLRE1B ENSG00000272772 SMUG1 YJU2 ADPRHL1 GEMIN6 ZNF493 FAM174C VGLL3 C6orf52 KDELR1 RNA5SP429 IKBKE-AS1 PABPN1 ENSG00000239969 TTLL11 EP400P1 SNORD13 HLTF-AS1 NOM1 GTF2B RPL32
PHLDA1 CFAP299 PCBP1 AL358790.1 SNORD12C ZEB2 CYP2G1P NDUFB6 TAPBPL ENSG00000257303 UPF3B BBC3 LOC124900476 STON2 CENPH MYBBP1A VTRNA1-2 E2F1 ZFAND4 SNORD87 ENSG00000105889 MYL12B DMPK MORC4 CD4
RSPO2 ARL6IP6 RGR HYCC1 AL590666.3 AC005786.2 ITSN2 BMPR1A ENSG00000267471 NDUFC2 SDHD DRC3 BOP1 AL355075.4 CSNK1A1 MIR5091 LINC00339 PGLS-DT HSBP1 ANKRD40 ALDH1A1 SQSTM1 AKAP1-DT IL23R RPS2P6
MTMR2 ZDHHC5 ENSG00000260338 GJA1 CIC IGLV1-47 ENSG00000225264 ENSG00000239944 TRAIP ENSG00000267319 DNTTIP1 RNVU1-26 PALS1 PTGFR ENSG00000244879 ARMH2 RASIP1 ZG16B ENSG00000273658 CSAD WDFY3 GALNT8 TRMT1 FBXO15 SEC13
TPCN2 WASHC3 F3 SLC25A44 RAB40C OSBPL9 ENSG00000255992 CCDC89 RNU6-466P RANGRF NIPAL3 TSR3 AL078645.1 ENSG00000259579 RDH5 TBL3 TMEM184C METTL21A ENSG00000267561 TRIP4 MTCYBP24 TRDD2 STX5 WWP1 DZIP3
INPP5A NECAP2 TRPV2 AC093904.1 FAHD2A ESAM-AS1 LINC01350 AKAP3 PNPLA6 GMPPB ITGAL AC121338.1 BCS1L ENSG00000213987 RASGRP3 HEATR1 OASL RSPRY1 FUT8 ZAR1L NUDT17 PLD2 TBCCD1 TNS2-AS1 ENSG00000186448
SKA3 ENSG00000255121 RIN1 CLDN2 CLHC1 ENSG00000230337 AC068205.2 ZCCHC2 ENSG00000250282 DPF3 ENSG00000259595 DGCR8 SNX10 RMI2 RGL2 FANCI ZMYM1 DMBX1 MB INTS7 STX16 GPAT3 UBA1 ALAD ENSG00000270549
CDHR3 CDR2 RPL12P3 ENSG00000279775 TMEM63A THNSL1 ABT1 ENSG00000231991 SNORD27 RNA5SP304 ARL2BP CALCB RIBC1 DNMT1 H1-4 LRR1 SMG1P1 KIF22 NRSN2 ALKBH1 ADAP2 MIMS1 CUTALP KCNIP2 CPSF3
C16orf95-DT PRELP CCL26 HAUS5 LAMA4 CDYL POLA2 ENSG00000238221 SUOX CDK17 ZDHHC24 PDXDC2P ZBTB32 MSTO1 S100P FHL1P1 DECR1 PTGS2 RSRP1 AL121583.1 PC DLX2 PGAM1 NEURL1B USP53
MT-TW PLEKHB2 ZC3H6 TENT5B JUND CDV3 FLNA AC090617.3 SLC39A2 ZNF669 ADRA2A ENSG00000271874 ENSG00000265257 RNU1-88P CATSPER2P1 ENSG00000225302 GLS ARHGEF26-AS1 DRC10 NOL11 FKBP15 LOC124905119 AC017100.1 RNA5SP40 MINK1
ZMAT2 ZNF585A ENSG00000258101 ENSG00000229999 MCF2L2 R3HDM2-DT VSIG1 DUBR RNF141 ENSG00000243402 LINC01013 ENSG00000272663 PDLIM7 KIF6 KIF26B-AS1 PHACTR3 DMRT2 SYT12 SNORD124 FAM186A ACOT13 GNB1 ANKRD6 CPN1 RTEL1-TNFRSF6B
ZNF614 RNA5SP324 ENSG00000280303 ENSG00000228933 ZNF81 MLXIP GALNT9 NOXO1 ENSG00000248925 KNTC1 BNIPL AC103591.3 GTF3C2 OVOL1-AS1 DENND5A AP001160.3 VTI1B MIR548AL FAM131A ENSG00000216352 ZNF426-DT STAG3L3 CARD14 AC017002.1 IPO11
RRN3 LOC100420066 AC019197.1 DSG1-AS1 HOXB-AS1 MKX NOX5 SUPT6H QKI RPL32P32 RPL21P2 AC130371.1 HCAR1 MAGI2-AS2 AC008280.3 CFAP221 MOK MACROH2A1 IFI6 ZNF704 ATXN7L2 TXK EIF2S2 AC027277.2 AREL1
RBMS2 LINC01285 PNN MTRF1L ADGRG6 GIMAP5 HSCB TKT APLP1 PRSS35 GPR137C RBM20 NOD1 TSHR AC079305.3 AP3B1 GLA AC109347.2 NUBP1 N4BP2L2 GPALPP1 GORASP1 ENSG00000251111 PPEF1 ESPL1
AL357558.1 ENSG00000255045 SCLT1 SLC9B1 CDCA3 ENSG00000253865 MAPDA ATP5MC3 POM121C SMARCAL1 PLSCR4 GALNT7 GLUD1P2 DHX16 ZNF100 LOC124906685 TAPT1 LMBRD2 KRTAP10-4 ZHX1 SERAC1 ADTRP AC091820.2 MRE11 LBHD1
POLG-DT CCT7 ARHGEF16 AC139530.1 ATP5F1B BTG3-AS1 SLC39A11 KRT18P46 AC007029.1 AC078802.1 SEM1 EFHC1 MAP3K21 ENSG00000137843 HNRNPAB HNRNPD AL161757.2 TGS1 HSF4 RBM6 TSPAN14 ERP44 ARHGAP29 ADGB ENSG00000274430
DENND2B PTPRG-AS1 TIMP1 GUSB TGOLN2 GSAP ZNF92 PHIP ENSG00000272562 ANKS1A VAMP4 LOC105377134 EHD1 FEM1B TNRC6C-AS1 PRDX6 ENSG00000269516 ENSG00000259687 EPAS1 DHFR2 TM9SF1 HSPE1-MOB4 SLC38A6 FRAT1 NCOA2
MCM8 ITPR1 CLDN14 AP001267.4 AC211433.2 LMX1B PPP1R14B U2AF1L4 ZNF503 KIF14 ENSG00000258446 RPL4 ENSG00000274259 GDPGP1 MRNIP-DT COL17A1 MIR4453HG ABHD17C ENSG00000234690 MTERF2 AC004492.1 KRT80 ZNF446 RGS9BP AC084125.1
TMX1 RACGAP1 ROCK2 TRBV20-1 MED18 SLC39A8 LLPH-DT TMEM250 CMTR2 SRD5A3 ZNF563 SORD RFNG KIAA0319 AC025031.4 ENSG00000249069 ENSG00000203497 DTYMK LINC01354 VWA8-AS1 NKAPP1 SPTBN5 LINC00898 AC004231.3 ZNF700
LOC101927793 COXFA4L2 SLC25A29 KLHL6-AS1 HERC2P2 ZNF326 EFCAB12 MRPS18B ENSG00000260342 EPHB4 CLEC7A HSPA8 THUMPD1 POGLUT3 MYO1A GAS1 DNAH5 FANCE ARVCF AOPEP OTOF POU4F1 SYT11 ENSG00000237073 AMFR
AC092634.4 DCAF16 GGCX PSMA6 PCYT1B AL035427.1 EEIG2 TLK2 P2RX7 MAN2C1 FHIP1A RPL21P42 RNF38 PTRH1 MMS22L ZBTB43 EHBP1-AS1 AC073333.1 LYAR TWF2-DT EEFSEC BMP7 ARG2 ENSG00000264057 PSMG3
AC135782.3 ENSG00000180071 ZNF350 DSCAM AC008667.3 TAPBP AC107294.1 SS18 LINC01703 ENSG00000256514 PAICS HMGN2 LINC02733 ENSG00000278324 ENSG00000250629 TRAFD1 PPP1R3D WDR1 EVA1A-AS ENSG00000228293 SRPK2 ZBTB6 RALB H2BC6 ENSG00000250299
ENSG00000273155 ENSG00000270876 RCE1 ENSG00000259577 MRPS34 TIPIN ANKRD13C EFL1 ZNF775-AS1 GADL1 ZSCAN16-AS1 AATBC ASGR1 UNG IKZF5 PRR5L POLE4 UBE2N ENSG00000177173 DRD3 AC009097.3 CDH1 VPS26A MALAT1 WRN
